Myroides odoratus: curated Gene Ontology annotations
Source: UniProt-GOA
Evidence codes: EXP inferred from experiment; IDA direct assay

calcium ion transmembrane transport (biological process, GO:0070588)
- cda (Calcium-transporting ATPase): involved in, IDA PMID:8617788; involved in, IDA PMID:8632017; involved in, IDA PMID:1386366

calcium ion transport (biological process, GO:0006816)
- cda: involved in, IDA PMID:8617788; involved in, IDA PMID:8632017; involved in, IDA PMID:1386366

cellular response to magnesium ion (biological process, GO:0071286)
- cda: involved in, IDA PMID:8632017; involved in, IDA PMID:1386366

external side of plasma membrane (cellular component, GO:0009897)
- cda: located in, IDA PMID:8617788; located in, IDA PMID:1386366

membrane (cellular component, GO:0016020)
- cda: located in, IDA PMID:8632017

plasma membrane (cellular component, GO:0005886)
- cda: located in, EXP PMID:8632017; located in, EXP PMID:8617788; located in, EXP PMID:1386366

ATP hydrolysis activity (molecular function, GO:0016887)
- cda: enables, IDA PMID:8617788; enables, IDA PMID:8632017; enables, IDA PMID:1386366

P-type calcium transporter activity (molecular function, GO:0005388)
- cda: enables, IDA PMID:8617788; enables, IDA PMID:8632017; enables, IDA PMID:1386366

metal ion binding (molecular function, GO:0046872)
- cda: enables, IDA PMID:8617788; enables, IDA PMID:8632017; enables, IDA PMID:1386366
